Sidpn (similar to Deadpan)
Drosophila melanogaster, ChIP-Atlas target genes

Method: ChIP-seq peaks within 1 kb of the transcription start site, averaged over public experiments; at most 1,000 genes are listed

Genes ranked by mean peak score (1000):
Nrg, mtSSB, ave, Rpn6, RhoGAP93B, Creld, hts, CalpA, CG4502, Ube3a, CG7600, tej, Snx27, Dpit47, Adf1, Capr, CG12163, CG2924, CG32939, CG18542, eca, kibra, CG6325, Usp5, BtbVII,
Hsp70Ba, bun, Hacl, CG13096, Vps16A, TrpRS, Gp150, p24-2, Unc-115b, CG11857, RpL32, CG7943, CG14441, CG14440, Pym, CG5916, Mic26-27, CG5510, CG8613, CG2224, CDase, CG1965, CG1105, Kyat, CG13692,
CG11885, Oatp30B, His4:CG33909, His4:CG33905, His4:CG33903, His4:CG33901, His4:CG33889, His4:CG33887, His4:CG33885, His4:CG33883, His4:CG31611, His3:CG33866, His3:CG33863, His3:CG33860, His3:CG33857, His3:CG33854, His3:CG33851, His3:CG33848, His3:CG33845, His3:CG33842, His3:CG33839, His3:CG33836, His3:CG33833, His3:CG33830, His3:CG33827,
His3:CG33824, His3:CG33821, His3:CG33818, His3:CG33815, His3:CG33812, His3:CG33809, His3:CG33806, His3:CG33803, His3:CG31613, a10, Fit2, CG9175, janB, janA, Sry-beta, Sry-alpha, Sar1, Sec24CD, CG11964, pug, CG46459, CG14683, hdm, Ykt6, PGAP3,
Hsepi, mnb, CG6788, SMC1, Hsp68, pds5, Mppe, IntS8, FAM21, CG11180, prg, osa, Pxt, Agpat2, MED7, Cap-H2, udd, Cul4, nanos, CG11779, rngo, Cdc50, Prosalpha7, CG1671, CkIalpha,
CG4281, CG14054, Spec2, RpL13A, Dph4, CG14657, Spn, Coq7, CrebB, Pep, CG3760, CG30427, Unc50, CG8043, CG11755, CG5273, mRpL4, CG4440, PGAP5, Ptpmeg2, nclb, CG30016, CG30015, spin, stl,
CycB, CG4622, CG11413, sra, Bin1, Ccdc85, CG30195, CG2852, Epg5, CG7650, Cubn2, CG14130, fwe, CkIIalpha-i1, eIF3f1, CG4853, rump, RpS2, CG9636, CG33722, CG18749, CG11030, Idh3b, su(w[a]), RIOK2,
GlnRS, nmo, dlp, RecQ5, Pop4, Jwa, jagn, gb, CG5815, Cep135, Lk, CG34039, CG31122, Socs16D, Meltrin, XNP, CG5116, CG42488, mRpL42, PIG-N, CG9135, Ubc6, Tpr2, Regnase-1, Mapmodulin,
aux, CG31516, unk, chk, CG45092, ND-B14.5A, blp, CG5478, Zip48C, CaBP1, Hira, Yip1d1, Pax, CG13085, Alp12, Sik3, CG30389, jvl, eff, Tfb1, Arc2, Hmr, CG2124, PolA1, Hsp110,
CG7326, Dora, Ptp61F, 312, Scsalpha1, Pcif1, SCCRO4, Pex23, OstDelta, CG14488, Nup358, shtd, Rs1, CG6299, CG6294, CG30373, TER94, bigmax, Hmu, vers, CG42788, Srp14, EloB, snama, psidin,
PIG-L, Map205, RpS30, Mgat1, CG43308, CG17129, CG15390, Atxn7, wapl, Atg14, Rab30, Caper, Pif1B, Pif1A, CCT7, Rab19, Flo2, CG32590, Grx5, ast, S, mys, fs(1)h, Tmhs, Aprt,
klar, BORCS6, shi, Sf3a1, Irc, CG5004, dock, CG3862, lost, CG9853, Su(var)2-HP2, Sec61beta, RpS28a, Mgat2, Axn, mRpL47, Kdm3, Dbp45A, CG8176, CG13742, mip120, Rrp40, Eno, boca, Rpe,
Tnpo-SR, Snapin, HemK2, Sumo, rux, MCTS1, slo, ewg, Usp7, Ppox, CG3777, Slbp, Rpn2, Or9a, Neb-cGP, mth, Ptpmeg, Galphaq, CG45086, mRF1, Vps15, CG9426, CG8420, Mtch, Mkp,
CG34140, Mob2, jar, Usp1, elB, RfC3, Odj, grsm, Spc25, RanBPM, bug, Diap2, CG15073, lectin-22C, Su(dx), Paip2, CG15362, CG15356, Chc, Vps29, Tfb4, ref(2)P, Bka, Npl4, inc,
ecd, Zdhhc8, CG14795, CG13806, BCL7-like, robo1, PpD3, CG12948, kug, Syx5, CG5861, cpb, CG18596, hppy, CG9776, CG14645, CG7483, CG11698, CG11694, TTLL4A, STUB1, fra, UQCR-14, CG30349, CCT8,
CG3548, ATPsynF, a6, PIG-U, CG13097, CG31974, CG11454, SmD3, Oda, wmd, levy, sob, wgn, pod1, mi, RabX1, C3G, PRL-1, Asator, RhoGAPp190, GC1, CG12213, alph, CG31041, CG44774,
Alg9, THADA, Nipsnap, Hers, RpS29, EndoGI, CG4707, CG42361, CG42360, Rab10, CG17068, TAF1C-like, MESK2, PhKgamma, CG10565, Sirt7, Sf3b1, Nle, RhoGAP19D, MYPT-75D, CG1812, Sirt4, Pif1, CG4119, CG31776,
bocks, Papss, Ent1, CG8312, CG10600, CG6761, CG5114, CG16711, bcn92, TfIIFalpha, CG1024, Sec61alpha, Rga, Daxx, CG46309, Atu, sel, magu, HDAC6, CG9114, her, Trpgamma, alpha4GT1, Prp40, stx,
ras, CG3732, P5CDh1, CG14563, nonC, beta-PheRS, tko, Sbf, Ehbp1, bdg, eIF4E6, CG1951, ArfGAP1, kto, sav, ms(3)K81, Ublcp1, Rb97D, CG5500, nsl1, c(3)G, Acyp2, Rtf1, SdhBL, Flacc,
CG4610, eag, Scm, Dh44, CG9030, CG11342, Atx2, Rab39, Pdp, kz, fs(1)K10, Actbeta, beg, Hsp70Ab, Hsp70Aa, CG7457, CG42271, Ubc7, SMC3, Cont, Apt1, Usp47, DnaJ-1, fax, Serinc,
ORY, eIF2gamma, Su(var)3-9, Set, btn, Nup75, MED9, Efa6, CG42518, woc, CG31493, kis, gammaCOP, Tsr1, Phm, Pask, CG10038, pad, SF2, PPP4R2r, CG2887, Ns3, CG3744, CG31381, CG11089,
cyp33, Ubr1, CG9641, CG34194, Dpm3, CG3165, corolla, ND-24, Top1, Rad51D, CG8046, CG12118, PIG-C, CNBP, CG9849, Dpm2, CG12016, heph, CG2003, Vago, CG2076, CG10347, ATP7, ush, foi,
GstO1, yellow-f2, COX7A, CG7488, Arl2, CheA56a, CG30122, Atpalpha, Zip99C, CG34133, Ogdh, CG9215, CG8097, vig, gudu, PolA2, CG5149, CG31064, gzl, Rubicon, vimar, Der-2, CG30156, CG17002, Stt3B,
SNF4Agamma, CG11839, ncm, fy, emb, Naa30A, CG11409, Trc8, mad2, THG, Rnmt, l(1)G0289, Rab2, Mob4, CG4554, bsf, Rrp42, Prosbeta1, Ntf-2r, raskol, omd, flfl, CG6845, Jupiter, CG7394,
CG4049, CG3253, chm, cyst, Dci, ssh, scu, rb, SERCA, Nmnat, CHOp24, Swt1, fz3, Coa8, CG14818, vib, Rcd2, P5CDh2, CG34148, Spps, Nedd8, CG13609, CG7341, CG32195, RNaseX25,
IntS4, TAF1B, Invadolysin, Dus4, CG15118, CG15111, CG5721, CG14646, CG14966, shot, Nsun5, IKKepsilon, HSPC300, CG8950, Mov10, CG42359, CG31678, CG3163, Vps36, Liprin-beta, Tango6, Nak, CG6443, vilya, dwg,
okr, Hip1, CG3558, CG32554, Gga, CG8617, cass, Cisd2, Brd8, Pat1, wake, loco, Tfb5, Rtnl1, Nph, Nlp, CG31917, Trp1, Pde11, CG15160, alpha-Man-IIb, Naa60, Ggt-1, polybromo, Taf9,
Top2, CG10026, Xbp1, RpL34a, MCU, CG9406, Trmt61, Tpc1, Taf10b, Taf10, BEAF-32, mrn, mEFTs, Dhc36C, CG12301, wkd, tHMG1, CCT1, CycT, ReepB, Pfrx, Ythdc1, RpS7, CG12010, Anp,
CG10561, CG9515, CG4612, Brca2, MrgBP, Ggamma1, CG2765, Fnta, lilli, NTPase, Ufc1, CG8389, Doa, CG33203, CG14220, ND-ASHI, Fum1, TTLL4B, Pp2A-29B, JMJD6, Muted, CSN8, CG7071, aurA, CG3281,
rut, Lhr, Bap55, mib1, sud1, qkr58E-3, Upf1, PIG-S, PolE4, CG11168, Aatf, Rpn10, Orai, Iswi, CG33672, Mvk, tkv, tal-AA, tal-3A, tal-2A, tal-1A, apt, shg, cpa, Wnk,
Rrp46, Irp-1B, rno, mri, PI31, msl-1, CG10336, eIF3c, CCHa1-R, viaf, wac, Rab35, DIP2, CG4615, Pop2, FIG4, CG7881, eIF2A, CG6928, mam, RN-tre, Pex10, Fkbp12, CG12099, AANATL4,
Lam, Hel25E, CG16952, Pde8, P58IPK, wts, dj-1beta, Dhc64C, CG6791, Rpp20, COX6B, CG33932, CG18809, mago, Tmtc3, mkg-p, MESR6, Tpt, CG13667, BubR1, row, Ccm3, CG6136, CG42324, CG32267,
CG14971, zf30C, simj, lmgB, lmgA, E2f1, CG17834, mute, PIG-V, Sap47, Pka-R1, CG3618, cpo, CG8321, asp, G9a, CG3038, Sec23, Pi3K68D, MTA1-like, Rab21, Coa7, Roc2, Buffy, CG1636,
CG15343, Pak, NiPp1, Zaf1, CG6805, CG14711, Egm, Syt14, Pvr, CG9795, CG4332, CG4318, timeout, mask, Spase22-23, Fibp, Der-1, Deaf1, CG34308, Acp95EF, goe, Lap1, Kpc1, CG42542, Agps,
dUTPase, RpL7, Ripalpha, Art8, trus, mRpL41, Pop1, Mlc-c, CG8079, CG12081, Torsin, Cbp80, CG17712, CG17648, enc, scny, pan, Ppat-Dpck, Dim1, tio, Hil, CG9945, CPT2, sov, Saf6,
Pex12, Dhod, CG31457, Sys1, cmet, cana, CG4537, CG34183, CG11123, Fign, CG8837, ScsbetaA, CG31360, CG31251, qkr54B, Tes, Alg3, aft, Mfap1, smid, mRpL53, SMSr, CG33155, AGO1, su(sable),
Dredd, U4-U6-60K, Hsp83, GCS2beta, CG7564, CG5131, CG14965, HP4, CG8209, CG6923, CG43062, RpL36A, Megf8, sw, mib2, CG31800, CG11396, Desat1, CG46427, CG17207, not, Ubc4, Caf1-55, CG31344, fab1,
M6, Glg1, CG33981, sut1, slv, lds, Roe1, Nadk1b, CG10445, nonA-l, CG12773, CG11417, Uck, RtGEF, La, CG34290, CG14414, usp, qless, mRpL32, CG4313, CG31955, CG2818, Actn, Cdk2,
ckn, aPKC, SP1029, ssp3, Syx17, CG11200, Unc-115a, CG9902, CG18549, mRpS17, arx, Nop60B, NSD, CG6843, BOD1, Svil, tud, htk, Tom7, CG8229, CG33199, FucT6, CG7724, hook, AIMP3,
ftz-f1, cnn, Golgin97, grau, Cdep, CG9346, S6kII, ytr, eIF6, Sec8, Mbs, Diap1, tyn, Xrcc2, Pgant7, mRpL17, Tudor-SN, xmas, baz, Ptip, Cul5, Bicra, homer, Sac1, Psf1
